Set: cardiofibroblast
Species: Homo sapiens
Database: Harmonizome dataset TISSUES Text-mining Tissue Protein Expression Evidence Scores
Description: A cardiac fibroblast is a connective tissue cell in the heart which secretes an extracellular matrix rich in collagen and other macromolecules. (BRENDA Tissue and Enzyme Source Ontology, BTO_0003093)
Set type: tissue
Association: protein-tissue associations from automated text-mining of biomedical literature
Measurement: association by text-mining

Genes (263):
TGFB1, CCN2, MMP2, CFB, FN1, SMAD2, NPPA, MMP9, ACE, TBX5, DDR2, COL3A1, AGTR1, TIMP1, GJA1, CTF1, MMP1, SMAD3, TIMP2, EDN1, NOX4, MAPK3, JUN, AKT1, ADM,
UTS2, GATA4, MEF2C, NR3C2, COL1A2, COL1A1, LOX, IL1B, ECHDC2, GJC1, NPR3, SMAD7, TRPM7, TSPAN2, SPP1, TBX18, ACE2, NPPC, IL6, MYOCD, FOS, TNF, MYH6, ADM5, TIMP3,
CALCRL, NPPB, MMP13, STAT3, TIMP4, VNN3P, ADCY6, ADCY2, DECR1, PCOLCE2, C1orf174, CREB1, SRC, IGF1, KNG1, FGF2, SERPINE1, FNDC1, EDNRA, BDKRB1, GRB2, CAV1, OLR1, RNPEP, PPARG,
MMP3, CCL2, TNNT2, BGN, RAPGEF3, RECK, SDC4, RAMP3, PSMC6, GJA5, MMP14, AVP, ILK, NFAT5, HMCN1, EGR1, HMGB1, KCNJ2, TGFBR3, OSBPL3, PURB, RAMP2, BAX, EPHX2, HBEGF,
KLF5, IL17RC, TNC, SNTG1, DMKN, LUM, ATIC, TNFRSF12A, AGT, THBS1, FOSL1, CCND1, BMP1, PTGIR, MESP1, FBLN2, SPRY1, KCNA6, RO60, CD3D, SMAD4, TRAF3IP2, EGFR, PCOLCE, CASP3,
STAT1, MAP3K5, PPARA, TRPC3, ROCK1P1, GRK2, RPS6KB1, CCN4, P2RY2, CLTA, CACNB2, KCNA5, SERPINA12, DBNL, YME1L1, SESN1, ADRB2, ADAMTS8, ADO, JAK2, MAPK8, IL1R2, MYL2, POSTN, REN,
KCNIP2, LOXL3, SPARC, HAND2, MTOR, ROCK1, NAMPT, CCNDBP1, KCND2, VCL, TLL1, DUSP1, NOS3, SRF, GPM6A, MCAT, PRKG1, ADIPOR2, ITIH3, CCL7, TRPV4, SPHK1, MRTFB, ADIPOR1, XYLT2,
MYH11, ADK, FURIN, AGER, POLDIP3, CYBA, IL33, MEOX1, SORBS2, RASSF1, MMP8, RLN1, RRAD, MIR21, WWP1, SIVA1, ADAMTS1, RAC3, CDH2, BIRC3, RAC1, SOD2, PDLIM5, RAMP1, DNAH8,
ESR1, GUCY2C, PTK2B, NPR1, MIR145, S100A8, MAPK9, NKX2-5, VNN1, RGS2, ACTB, NOS2, APPL1, MIR25, S1PR2, NPR2, TNS1, EDA, DCN, AK6, MEFV, TSPO, PXN, BAMBI, RFC5,
DDOST, MAPK14, ACTG1, NPTXR, TGFBR1, SUMF1, TRPC6, SERPINH1, HDAC9, F2RL1, CXCL2, BDKRB2, NISCH, FMOD, ANO2, FRZB, BNC1, RFC3, G0S2, PRKD1, PDGFB, KCNN4, TP53, RFC4, IL17RA,
TAFAZZIN, PIM1, MMP7, STAT2, SLC29A1, PIK3CG, XYLT1, PANX1, CTSV, KLF15, TNNI3, CXCL16, SCN5A
